Structure: visceral epithelium of maturing renal corpuscle
Species: Mus musculus
Database: Alliance of Genome Resources curated wild-type expression
Identifier: EMAPA:27967
Parent terms: is a metanephros visceral epithelium; part of maturing glomerular tuft
Aspect: anatomical structure

Genes expressed here (104):
- Tsc22d1 (TSC22 domain family, member 1): (TS26, RNA in situ)
- Tjp1 (tight junction protein 1): (TS26, RNA in situ)
- Arl5a (ADP-ribosylation factor-like 5A): (TS26, RNA in situ)
- Npnt (nephronectin): (TS24, RNA in situ) PMID:11546798; (TS23, RNA in situ)
- Fhod1 (formin homology 2 domain containing 1): (TS26, RNA in situ)
- Tmod3 (tropomodulin 3): (TS26, RNA in situ)
- Adamts5 (ADAM metallopeptidase with thrombospondin type 1 motif 5): (TS23, RNA in situ)
- Slc32a1 (solute carrier family 32 (GABA vesicular transporter), member 1): (TS23, RNA in situ)
- Nr1h4 (nuclear receptor subfamily 1, group H, member 4): (TS23, RNA in situ)
- Mtcl1 (microtubule crosslinking factor 1): (TS26, RNA in situ)
- Foxd1 (forkhead box D1): (TS23, RNA in situ); (TS27, RNA in situ)
- Plat (plasminogen activator, tissue): (TS26, RNA in situ)
- Sparc (secreted acidic cysteine rich glycoprotein): (TS23, RNA in situ)
- Lamc1 (laminin, gamma 1): (TS26, RNA in situ)
- Synpo (synaptopodin): (TS23, RNA in situ)
- Edaradd (EDAR associated via death domain): (TS23, RNA in situ)
- P3h2 (prolyl 3-hydroxylase 2): (TS26, RNA in situ)
- Cxcl12 (C-X-C motif chemokine ligand 12): (TS26, RNA in situ)
- Nphs1 (nephrosis 1, nephrin): (TS26, RNA in situ); (TS25, immunohistochemistry) PMID:23559562
- Esrra (estrogen related receptor, alpha): (TS23, RNA in situ)
- Col4a5 (collagen, type IV, alpha 5): (TS23, RNA in situ)
- Stc2 (stanniocalcin 2): (TS23, RNA in situ)
- Tmem72 (transmembrane protein 72): (TS23, RNA in situ)
- Plekha5 (pleckstrin homology domain containing A5): (TS26, RNA in situ)
- Cpt1c (carnitine palmitoyltransferase 1c): (TS26, RNA in situ)
- Ngfr (nerve growth factor receptor (TNFR superfamily, member 16)): (TS23, RNA in situ) PMID:8306895
- Cyp1b1 (cytochrome P450, family 1, subfamily b, polypeptide 1): (TS23, RNA in situ)
- Cd55b (CD55 molecule, decay accelerating factor for complement B): (TS26, RNA in situ)
- Gas1 (growth arrest specific 1): (TS26, RNA in situ)
- Slc31a2 (solute carrier family 31, member 2): (TS26, RNA in situ)
- Mapt (microtubule-associated protein tau): (TS26, RNA in situ)
- Efnb1 (ephrin B1): (TS26, RNA in situ)
- Ptpro (protein tyrosine phosphatase receptor type O): (TS23, RNA in situ)
- Cap2 (cyclase associated actin cytoskeleton regulatory protein 2): (TS23, RNA in situ)
- Vegfa (vascular endothelial growth factor A): (TS26, RNA in situ)
- Kank1 (KN motif and ankyrin repeat domains 1): (TS26, RNA in situ)
- Lama5 (laminin, alpha 5): (TS26, RNA in situ)
- Stac2 (SH3 and cysteine rich domain 2): (TS26, RNA in situ)
- Inpp4a (inositol polyphosphate-4-phosphatase, type I): (TS26, RNA in situ)
- Sncaip (synuclein, alpha interacting protein (synphilin)): (TS23, RNA in situ)
- Cdh4 (cadherin 4): (TS23, RNA in situ); (TS27, RNA in situ)
- Podxl (podocalyxin-like): (TS26, RNA in situ)
- Eci2 (enoyl-Coenzyme A delta isomerase 2): (TS26, RNA in situ)
- Kmt2e (lysine (K)-specific methyltransferase 2E): (TS23, RNA in situ)
- Pgf (placental growth factor): (TS23, RNA in situ)
- Tgfb2 (transforming growth factor, beta 2): (TS23, RNA in situ)
- Optn (optineurin): (TS26, RNA in situ)
- Lrrn2 (leucine rich repeat protein 2, neuronal): (TS26, RNA in situ)
- Sema5a (sema domain, seven thrombospondin repeats (type 1 and type 1-like), transmembrane domain (TM) and short cytoplasmic domain, (semaphorin) 5A): (TS23, RNA in situ)
- Kremen1 (kringle containing transmembrane protein 1): (TS26, RNA in situ)
- Gsx1 (GS homeobox 1): (TS27, RNA in situ)
- Col4a3 (collagen, type IV, alpha 3): (TS23, RNA in situ)
- Mafb (MAF bZIP transcription factor B): (TS27, RNA in situ)
- Nphs2 (nephrosis 2, podocin): (TS25, immunohistochemistry) PMID:23559562; (TS26, RNA in situ)
- H2-T11-ps (histocompatibility 2, T region locus 11, pseudogene): (TS25, RNA in situ); (TS23, RNA in situ)
- Rora (RAR-related orphan receptor alpha): (TS26, RNA in situ)
- Tcf21 (transcription factor 21): (TS23, RNA in situ); (TS24, RNA in situ) PMID:9507058
- Nek1 (NIMA (never in mitosis gene a)-related expressed kinase 1): (TS24, immunohistochemistry) PMID:25030234
- Chrnb2 (cholinergic receptor nicotinic beta 2 subunit): (TS26, RNA in situ)
- App (amyloid beta precursor protein): (TS26, RNA in situ)
- Itga3 (integrin alpha 3): (TS26, RNA in situ)
- Eya4 (EYA transcriptional coactivator and phosphatase 4): (TS23, RNA in situ)
- Crim1 (cysteine rich transmembrane BMP regulator 1): (TS23, knock-in reporter) PMID:17106887
- Trp53bp2 (transformation related protein 53 binding protein 2): (TS26, RNA in situ)
- Rhpn1 (rhophilin, Rho GTPase binding protein 1): (TS23, RNA in situ) PMID:19000842; (TS23, RNA in situ)
- Sgip1 (SH3-domain GRB2-like (endophilin) interacting protein 1): (TS23, RNA in situ)
- Emilin1 (elastin microfibril interfacer 1): (TS23, RNA in situ)
- Wt1 (WT1 transcription factor): (TS23, immunohistochemistry); (TS23, immunohistochemistry) PMID:18618131; 3 more
- Cideb (cell death-inducing DNA fragmentation factor, alpha subunit-like effector B): (TS23, RNA in situ)
- Col18a1 (collagen, type XVIII, alpha 1): (TS23, RNA in situ)
- Tdrd5 (tudor domain containing 5): (TS23, RNA in situ); (TS23, RNA in situ) PMID:19000842
- Trib2 (tribbles pseudokinase 2): (TS26, RNA in situ)
- Gsn (gelsolin): (TS26, RNA in situ)
- Npr3 (natriuretic peptide receptor 3): (TS23, RNA in situ)
- Gja3 (gap junction protein, alpha 3): (TS26, RNA in situ)
- Efnb2 (ephrin B2): (TS27, knock-in reporter) PMID:11729236
- Ltbp1 (latent transforming growth factor beta binding protein 1): (TS23, RNA in situ)
- Krt7 (keratin 7): (TS26, RNA in situ)
- Tle4 (transducin-like enhancer of split 4): (TS26, RNA in situ)
- Magi2 (membrane associated guanylate kinase, WW and PDZ domain containing 2): (TS23, RNA in situ)
- Npy (neuropeptide Y): (TS27, RNA in situ)
- Gpsm3 (G-protein signalling modulator 3 (AGS3-like, C. elegans)): (TS23, RNA in situ)
- Calm2 (calmodulin 2): (TS26, RNA in situ)
- Nes (nestin): (TS26, RNA in situ)
- Clic5 (chloride intracellular channel 5): (TS23, RNA in situ) PMID:19000842; (TS23, RNA in situ); 1 more
- Arhgap24 (Rho GTPase activating protein 24): (TS26, RNA in situ)
- Susd2 (sushi domain containing 2): (TS23, RNA in situ)
- Epas1 (endothelial PAS domain protein 1): (TS23, RNA in situ) PMID:9178256
- Nebl (nebulette): (TS23, RNA in situ)
- Cdc14a (CDC14 cell division cycle 14A): (TS26, RNA in situ)
- Adcy1 (adenylate cyclase 1): (TS26, RNA in situ)
- Dpep1 (dipeptidase 1): (TS23, RNA in situ)
- Cd2ap (CD2-associated protein): (TS26, RNA in situ)
- Hapln1 (hyaluronan and proteoglycan link protein 1): (TS23, RNA in situ)
- Csnk1a1 (casein kinase 1, alpha 1): (TS26, RNA in situ)
- Mpp3 (membrane protein, palmitoylated 3 (MAGUK p55 subfamily member 3)): (TS26, RNA in situ)
- Dcdc2a (doublecortin domain containing 2a): (TS26, RNA in situ)
- Retreg1 (reticulophagy regulator 1): (TS26, RNA in situ)
- Gpd1 (glycerol-3-phosphate dehydrogenase 1 (soluble)): (TS23, RNA in situ)
- Ano1 (anoctamin 1, calcium activated chloride channel): (TS23, RNA in situ)
- Dpf3 (double PHD fingers 3): (TS23, RNA in situ)
- Cdkn1c (cyclin dependent kinase inhibitor 1C): (TS26, RNA in situ)
- Abr (active BCR-related gene): (TS26, RNA in situ)
- Baz2a (bromodomain adjacent to zinc finger domain, 2A): (TS23, RNA in situ)
